microRNA: hsa-miR-424-5p (part 3 of 3)
Species: Homo sapiens
Database: DIANA-TarBase v9

Targets supported by HITS-CLIP, PAR-CLIP, continued:
EMG1, EML4, EMP2, EN2, ENAH, ENC1, ENDOV, ENHO, ENPP4, ENSG00000254692, ENSG00000260272, ENSG00000270299, ENSG00000282988, ENSG00000284292, ENTPD2, ENTPD4, ENTR1, ENTREP3, ENY2, EP300, EP400, EPC1, EPCAM, EPHA1, EPHA2,
EPHA7, EPHB4, EPHX1, EPS8L2, ERAP1, ERC1, ERF, ERG28, ERMP1, ERP29, ESPL1, ESRP2, ESRRA, ESS2, ESYT1, ESYT2, ETNK1, ETV3, ETV6, EVA1B, EXD2, EXOC4, EXOC5, EXT1, EXT2,
EXTL3, EZH1, EZR, F11R, FADD, FADS1, FADS2, FAF2, FAM110A, FAM110C, FAM117B, FAM120C, FAM135A, FAM168A, FAM168B, FAM177A1, FAM199X, FAM217B, FAM219A, FAM89A, FAM89B, FANCA, FANCM, FARP1, FARP2,
FARSA, FASTKD2, FAU, FBN1, FBN2, FBRS, FBXL18, FBXL19, FBXL20, FBXO11, FBXO33, FBXO34, FBXO42, FBXO46, FBXO5, FBXW2, FBXW4, FBXW5, FCF1, FCHSD1, FDFT1, FEM1A, FEM1B, FERMT2, FGF9,
FGFRL1, FHIP1A, FHIP2A, FHIP2B, FHOD1, FIS1, FKBP10, FKBP15, FKBP1A, FKBPL, FLCN, FLNA, FLNB, FLNC, FLOT2, FLVCR1, FN1, FNBP1, FNBP1L, FNBP4, FNDC3A, FNDC3B, FNIP1, FNIP2, FOSB,
FOXRED1, FRAS1, FRMD6, FRS2, FRYL, FST, FSTL1, FUCA2, FURIN, FXR1, FYRD1, FZD1, FZD3, FZD8, G3BP1, G3BP2, G6PD, GABPA, GALNT2, GALNTL6, GAN, GANAB, GAPDH, GAPVD1, GARS1,
GAS2L1, GAS2L3, GATA2, GATA6, GATAD1, GATAD2B, GATC, GBA1, GBF1, GCC2, GCN1, GCNT4, GDAP2, GDE1, GDI1, GDI2, GEMIN4, GFAP, GFM2, GFPT2, GFRA1, GFUS, GGA3, GHITM, GID8,
GIGYF1, GIT1, GLCCI1, GLCE, GLOD4, GLYCTK, GLYR1, GMEB1, GMPPB, GNA12, GNAL, GNB1, GNB2, GNG12, GNL3, GNL3L, GNPDA1, GOLGA1, GOLGA3, GOLGA4, GOLGA7, GOLIM4, GOLM2, GOLT1B, GON4L,
GOPC, GORASP1, GORASP2, GOSR1, GOT1, GPAA1, GPANK1, GPAT4, GPATCH8, GPBP1L1, GPD2, GPI, GPN1, GPR107, GPR176, GPR180, GPR27, GPR63, GPR83, GPRC5A, GPX8, GRB2, GREB1L, GRIA3, GRINA,
GRK2, GRK3, GRN, GRWD1, GSPT1, GSPT2, GSR, GSTCD, GTF2H1, GTF3C1, GTF3C2, GTPBP1, GTPBP3, GTSE1, GUCD1, GULP1, GXYLT1, GYG1, H1-3, H1-4, H2AC17, H2AC20, H2BC10, H2BC12L, H2BC13,
H2BC21, H2BC3, H2BC4, H2BC5, H2BC8, H3C10, H4C5, H4C8, HACD3, HADHA, HAPSTR1, HAS2, HAUS2, HCFC1, HCN3, HDAC11, HDAC2, HDAC7, HDAC9, HEATR5A, HEATR6, HECTD1, HECW2, HEG1, HELB,
HELLS, HELZ, HELZ2, HENMT1, HERC1, HERC2, HERC4, HES1, HEXB, HGF, HGH1, HIPK1, HIPK3, HIRA, HIVEP2, HK1, HLA-B, HLA-E, HMGA1, HMGCS1, HMGXB3, HMGXB4, HNRNPA0, HNRNPK, HNRNPLL,
HNRNPR, HNRNPUL1, HNRNPUL2, HOXA3, HOXC10, HOXC13, HOXC8, HPCAL1, HPS5, HR, HRK, HS6ST3, HSD17B12, HSDL1, HSDL2, HSP90AB1, HSPA12A, HSPA1B, HSPA2, HSPA4, HSPA4L, HSPB1, HSPE1, HSPE1-MOB4, HSPH1,
HUWE1, HYCC2, HYOU1, IAH1, ICAM1, ICE1, ICMT, ID3, IDH1, IER2, IER3, IER5, IFIH1, IFNAR1, IFRD2, IFT57, IFT70B, IFT74, IGF1R, IGF2R, IGFBP6, IGHMBP2, IGSF3, IKBKB, IKZF5,
IL11, IL15, IL2RB, IL6ST, IL7R, ILF2, ILF3, IMMT, IMPA1, INCENP, INF2, ING1, ING2, INIP, INPP5J, INSIG1, INSR, INTS1, INTS7, IP6K1, IPPK, IQGAP1, IQGAP3, IQSEC1, IRAK1,
IRAK4, IRF2BP2, IRF2BPL, IRF4, IRF5, IRF9, IRS1, ISCU, ISG20L2, ISOC1, IST1, ISY1-RAB43, ITGA2, ITGB4, ITGB5, ITM2B, ITM2C, ITPR1, ITPR3, ITPRID2, IVNS1ABP, JADE2, JAGN1, JARID2, JKAMP,
JPH1, JPT2, JUP, KANK1, KANSL1, KANSL3, KARS1, KAT2A, KAT6A, KAT6B, KAT7, KATNAL1, KBTBD2, KBTBD4, KCNK5, KCNN4, KCTD13, KDM2A, KDM2B, KDM4A, KDM5C, KDM6A, KDM7A, KEAP1, KGD4,
KHDC4, KHNYN, KHSRP, KIAA0930, KIAA1671, KIF13A, KIF14, KIF18B, KIF1B, KIF1C, KIF21A, KIF2A, KIF3B, KIFAP3, KIRREL1, KITLG, KLC2, KLF10, KLF11, KLF5, KLF6, KLF7, KLHDC10, KLHL2, KLHL26,
KLHL42, KLHL9, KMT2B, KMT2C, KMT2D, KNL1, KPNA1, KPNA4, KPNA6, KRAS, KRIT1, KRT7, KRT80, KTN1, KXD1, L1CAM, LAMA5, LAMB2, LAMC1, LAMC2, LAMP1, LANCL1, LAP3, LAPTM4B, LARGE2,
LARP1, LARP1B, LARP4, LARP4B, LAS1L, LASP1, LATS1, LBR, LCOR, LCP1, LDAH, LDHA, LEMD3, LETM1, LGR5, LIFR, LIG4, LIMCH1, LIMD2, LIMS1, LIN7C, LMAN1, LMAN2L, LMBR1L, LMF2,
LMNA, LMNB2, LMTK1, LMTK2, LNPEP, LOC128125822, LONP1, LOXL2, LPCAT4, LPIN1, LRCH3, LRCH4, LRFN3, LRFN4, LRIG1, LRIG2, LRP1, LRP10, LRP5, LRP8, LRPPRC, LRRC47, LRRC59, LRRC61, LRRC8B,
LRRFIP2, LRRK1, LSM14A, LSR, LTA4H, LTBP1, LTBP3, LUC7L, LURAP1L, LUZP1, LY6E, LY75, LYPLA2, LYSMD2, LYST, LZTR1, M6PR, MACC1, MADD, MAF1, MAFK, MAGED1, MAML1, MAMLD1, MAN1A2,
MAN2B2, MANBAL, MAP1B, MAP2K3, MAP3K1, MAP3K21, MAP3K4, MAP3K5, MAP3K7, MAP3K9, MAP4, MAP4K1, MAP4K2, MAP7D2, MAPK14, MAPK1IP1L, MAPK3, MAPK6, MAPK7, MAPK8, MAPKAPK2, MAPRE1, MAPRE2, MAPRE3, MARCHF5,
MARCHF9, MARK2, MARS1, MARVELD1, MAT2A, MATCAP2, MAVS, MAZ, MBD2, MBD5, MBD6, MBNL2, MBOAT7, MBTPS2, MCCC1, MCFD2, MCL1, MCM2, MCM5, MCM7, MCMBP, MCOLN1, MCTP1, MDC1, MDH1,
MDM4, MDN1, MED11, MED12, MED14, MED24, MED25, MED26, MED28, MEF2D, MEGF8, MEGF9, MELK, MEN1, MEOX2, MEPCE, MESD, METAP1, METRN, METTL4, METTL5, METTL8, MEX3A, MFF, MFN2,
MFSD12, MGA, MGAT1, MGLL, MGRN1, MICB, MID1, MIDEAS, MIDN, MIER1, MIER2, MINDY1, MINK1, MIS18BP1, MITF, MKI67, MKNK2, MKRN1, MLEC, MLLT6, MLXIP, MMACHC, MMADHC, MMP14, MMP3,
MMS19, MNT, MOB4, MOCS3, MOGS, MON1A, MORF4L1, MPDU1, MPRIP, MPST, MPV17, MPZL1, MRC2, MRFAP1, MROH1, MRPL13, MRPL2, MRPL20, MRPL3, MRPL4, MRPL42, MRPL43, MRPS10, MRPS15, MRPS23,
MRTFB, MSH5, MSI2, MSL1, MTA1, MTA3, MTCL1, MTCL2, MTERF3, MTF1, MTFR1L, MTHFD2, MTHFR, MTMR11, MTMR14, MTMR3, MTMR4, MTMR9, MTPN, MTRR, MTSS1, MUC1, MXD4, MYBL2, MYC,
MYCBP2, MYD88, MYH10, MYH9, MYL12A, MYO10, MYO18A, MYO19, MYO1B, MYO1C, MYO1D, MYO1F, MYO5B, MYRF, MYT1L, NAA16, NAA30, NAA50, NAA60, NAA80, NAB1, NAB2, NABP1, NACC1, NADK,
NAP1L1, NAV1, NAV2, NBR1, NCAPD3, NCBP3, NCK1, NCKAP1, NCKIPSD, NCLN, NCOA2, NCOR1, NCOR2, NDC1, NDST1, NDUFAF3, NDUFAF4, NDUFB5, NDUFB9, NDUFS8, NECTIN2, NECTIN3, NELFCD, NEMP1, NEO1,
NF2, NFAT5, NFATC2, NFATC3, NFE2L3, NFIB, NFIC, NFIX, NFKB2, NFKBIL1, NFX1, NGEF, NGRN, NHEJ1, NHERF2, NHS, NIBAN2, NIN, NINJ1, NIPAL3, NIPBL, NISCH, NKAP, NKRF, NLGN2,
NLN, NMT1, NOC2L, NOL11, NOL6, NOM1, NOMO1, NOMO2, NOMO3, NOP9, NOSIP, NOTCH2, NOTCH4, NPC1, NPHP3, NPM1, NPRL3, NPTN, NR2C2, NR2F1, NR2F6, NR3C1, NR4A1, NRBP1, NRP1,
NRXN2, NSD1, NSD2, NSF, NSUN3, NTN1, NTRK2, NUAK1, NUCB1, NUCKS1, NUDT3, NUMA1, NUMB, NUP160, NUP188, NUP210, NUP37, NUP62, NUP88, NUP98, NUPR1, NUSAP1, OAS3, OAZ2, OBSCN,
OCRL, ODAD3, ODC1, OGDH, OGFOD1, ONECUT2, OPA1, ORC5, ORC6, ORMDL1, ORMDL3, OSBPL1A, OSBPL3, OSBPL5, OSTM1, OTUB1, OTUD5, OTUD7B, OTULIN, OTX1, P3H3, P4HB, P4HTM, PA2G4, PABIR2,
PABPC1, PABPN1, PACC1, PAFAH1B1, PAFAH1B2, PAFAH1B3, PAG1, PAGR1, PAK1, PAK2, PALLD, PALM2AKAP2, PAM, PANK1, PANX1, PAPOLG, PAPSS2, PAQR3, PAQR5, PAQR6, PARM1, PARP12, PARP4, PARP9, PATZ1,
PAWR, PAX9, PAXIP1, PCBP1, PCBP2, PCBP4, PCDH1, PCDH17, PCDH9, PCDHA10, PCDHA11, PCDHA12, PCDHA9, PCGF2, PCGF3, PCGF5, PCMT1, PCMTD1, PCNX1, PCNX2, PCNX3, PDCD1LG2, PDCD2, PDCD6IP, PDE3B,
PDE7A, PDE8B, PDHX, PDIA6, PDIK1L, PDK3, PDK4, PDLIM1, PDLIM5, PDPR, PDRG1, PDXK, PDZD8, PEA15, PEAK1, PEDS1, PEDS1-UBE2V1, PEG10, PELI1, PELP1, PERP, PEX12, PEX13, PEX16, PEX19,
PEX6, PFKL, PFKM, PGAP4, PGAP6, PGM1, PGM3, PGRMC1, PGRMC2, PHACTR4, PHAX, PHF12, PHF19, PHF20, PHF23, PHIP, PHKA1, PHKB, PHLDA3, PHLDB1, PHLPP2, PHTF2, PIAS1, PIAS2, PICALM,
PICK1, PIEZO1, PIGB, PIGO, PIGQ, PIGT, PIGV, PIH1D1, PIK3AP1, PIK3C2B, PIK3CA, PIK3R1, PIK3R2, PIM1, PINK1, PIP4K2C, PIP4P1, PIP4P2, PIP5K1B, PITPNA, PITPNM2, PITPNM3, PITRM1, PKD1, PKDCC,
PKN1, PKN2, PKP3, PKP4, PLA2G15, PLAG1, PLAGL1, PLAGL2, PLAU, PLAUR, PLBD2, PLCB2, PLCB3, PLD3, PLEKHA1, PLEKHA3, PLEKHA5, PLEKHB2, PLEKHG5, PLEKHH1, PLEKHJ1, PLEKHM2, PLOD1, PLOD2, PLOD3,
PLPBP, PLPP6, PLSCR3, PLSCR4, PLXNA1, PLXNA2, PLXNA3, PLXNB2, PMP22, PNPLA2, PNPLA6, PODXL, POFUT1, POGK, POGZ, POLD1, POLDIP2, POLE, POLQ, POLR1A, POLR1B, POLR2B, POLR2D, POLR2E, POLR2G,
POLR3A, POLR3D, POLR3F, POM121, POM121C, POMGNT2, POMK, PON2, POPDC1, POSTN, PPARA, PPAT, PPFIBP1, PPIB, PPIG, PPIH, PPIP5K2, PPL, PPM1A, PPM1D, PPM1G, PPP1CC, PPP1R11, PPP1R12C, PPP1R15A,
PPP1R1B, PPP1R2, PPP2CA, PPP2R1A, PPP2R1B, PPP2R5C, PPP2R5D, PPP2R5E, PPP3CB, PPP4R1, PPP4R2, PPP4R3B, PPP6R1, PPP6R3, PPRC1, PRAG1, PRDM2, PRDX3, PREB, PRELID1, PRELID3B, PREPL, PREX1, PRICKLE2, PRKAA1,
PRKAB2, PRKACA, PRKAG1, PRKAR1A, PRKAR1B, PRKAR2A, PRKCA, PRKCD, PRKCE, PRKCSH, PRKD2, PRKD3, PRKDC, PRMT3, PROSER1, PRPF31, PRPF39, PRPF40A, PRPF8, PRR12, PRR14L, PRR3, PRRC1, PRRC2A, PRRC2C,
PRRG4, PRSS22, PRSS23, PRTG, PSAP, PSEN1, PSKH1, PSMA7, PSMB1, PSMB2, PSMB6, PSMB7, PSMB8, PSMC4, PSMD2, PSMD3, PSMD5, PSMD6, PSMD7, PSME3, PSRC1, PTBP1, PTBP2, PTCD3, PTCH1,
PTGFRN, PTGS2, PTK2B, PTK7, PTP4A2, PTPA, PTPMT1, PTPN12, PTPN14, PTPN18, PTPN23, PTPN3, PTPN4, PTPRD, PTPRE, PTPRJ, PTPRU, PTTG1IP, PTX3, PUM2, PURA, PURB, PVR, PXDN, PXN,
PYGO1, PYGO2, QARS1, QKI, QSER1, QSOX1, R3HDM4, RAB10, RAB11B, RAB11FIP1, RAB11FIP2, RAB14, RAB1A, RAB21, RAB23, RAB28, RAB35, RAB3B, RAB40C, RAB7A, RAB8B, RAB9A, RABGAP1, RABGGTA, RACGAP1,
RACK1, RAD23B, RAD50, RAD54L2, RAI1, RALGAPB, RALGDS, RAMAC, RAN, RANBP10, RANBP2, RANGAP1, RAP1A, RAP2C, RAPGEF1, RAPH1, RARA, RARG, RASEF, RASGEF1B, RASSF5, RAVER1, RBBP5, RBBP6, RBFOX2,
RBL1, RBM14, RBM22, RBM25, RBM26, RBM27, RBM28, RBM42, RBM47, RBM4B, RBM5, RBMS1, RBMS2, RBPJ, RBPMS2, RBSN, RBX1, RC3H1, RC3H2, RCC1L, RCHY1, RCN2, RDH10, RDH11, RDH13,
RDX, RECK, REEP4, RELN, RELT, RERE, RETREG2, REV3L, REXO1, RFC3, RFFL, RFT1, RFX1, RFX7, RGMA, RGMB, RGP1, RGS2, RGS3, RHOBTB2, RHOBTB3, RHOD, RHOG, RHOT2, RICTOR,
RIDA, RIF1, RIMKLA, RIMOC1, RIMS3, RMC1, RMDN1, RMDN3, RNASEL, RNF10, RNF122, RNF123, RNF126, RNF144B, RNF149, RNF168, RNF169, RNF19A, RNF19B, RNF213, RNF217, RNF24, RNF26, RNF34, RNF40,
RNF43, RNF44, RNH1, RNMT, RNPEP, RO60, RORA, RPL13A, RPL23, RPL4, RPN1, RPN2, RPRD2, RPS5, RPS6KA3, RPS6KA4, RPS6KA5, RPS6KB1, RPS6KC1, RPTOR, RRAGA, RRAGD, RREB1, RRM2, RRN3,
RRP1B, RSBN1, RSBN1L, RSF1, RSKR, RSL1D1, RSPRY1, RTCA, RTF1, RTL6, RTL8C, RTN1, RTN3, RTN4, RTRAF, RTTN, RUBCN, RUNX1T1, RUSC1, RUSF1, RXRA, RYBP, RYR3, S100A16, S100A5,
S1PR3, SACK1D, SACK1G, SACK1H, SACS, SAFB, SAMD1, SAMD10, SAMD4B, SAMD8, SAMTOR, SARS1, SAT1, SBDS, SBNO1, SCAF1, SCAF8, SCAI, SCAMP1, SCAMP2, SCAMP3, SCAMP4, SCAP, SCD, SCMH1,
SCNM1, SCOC, SCRIB, SCYL1, SDC1, SDC3, SDC4, SDCBP, SDF4, SDHA, SDHC, SEC14L1, SEC16A, SEC22C, SEC23IP, SEC24A, SEC24B, SEC24D, SEC61A1, SECISBP2, SECISBP2L, SEH1L, SEL1L, SELENBP1, SELENOS,
SEMA3C, SEMA4B, SEMA6B, SEMA6C, SEMA6D, SENP2, SENP3, SEPTIN2, SERF2, SERINC5, SERPINE1, SERPINH1, SESN1, SESN3, SETD1A, SETD1B, SETD3, SETD5, SETD6, SETX, SEZ6L2, SF1, SF3A3, SF3B1, SF3B2,
SF3B3, SFN, SFT2D1, SFT2D3, SFXN3, SGK1, SGK3, SGPP2, SGSH, SH2B1, SH3BP2, SH3BP4, SH3BP5L, SH3PXD2A, SH3RF3, SHANK3, SHC1, SHISA4, SHISA5, SHISAL1, SIK2, SIK3, SIL1, SIN3A, SINHCAF,
SIPA1L1, SIPA1L2, SIPA1L3, SIRPA, SIRT3, SIX4, SKIC8, SKIDA1, SKIL, SKP1, SKP2, SLAIN2, SLC11A2, SLC15A4, SLC16A3, SLC1A5, SLC20A1, SLC22A5, SLC23A2, SLC25A11, SLC25A17, SLC25A22, SLC25A3, SLC25A37, SLC25A39,
SLC25A5, SLC29A1, SLC29A2, SLC2A1, SLC2A13, SLC2A3, SLC30A7, SLC30A8, SLC33A1, SLC35A2, SLC35A3, SLC35A4, SLC35B2, SLC35C1, SLC35D1, SLC35E1, SLC35F6, SLC35H1, SLC38A1, SLC38A2, SLC38A7, SLC38A9, SLC39A1, SLC39A10, SLC39A13,
SLC39A14, SLC39A3, SLC39A9, SLC3A2, SLC41A2, SLC44A1, SLC44A2, SLC45A4, SLC4A2, SLC50A1, SLC5A3, SLC5A6, SLC61A1, SLC66A1, SLC67A2, SLC6A8, SLC6A9, SLC71A2, SLC75A1, SLC7A1, SLC7A2, SLC7A6, SLC9A1, SLC9A6, SLC9A7,
SLF2, SLITRK5, SLK, SLPI, SMAD2, SMAD3, SMAD5, SMAGP, SMARCA4, SMARCAD1, SMARCC2, SMARCE1, SMC2, SMCR8, SMG1, SMG5, SMG6, SMIM13, SMIM15, SMIM7, SMPD1, SMYD5, SNCG, SNN, SNRNP200,
SNRPC, SNTB2, SNU13, SNX12, SNX16, SNX2, SNX25, SNX27, SNX3, SNX33, SNX4, SNX6, SNX9, SOCS3, SOCS4, SOCS5, SOCS6, SOCS7, SOD1, SORL1, SOS1, SOWAHC, SOX5, SP2, SP3,
SPAG5, SPARC, SPATA13, SPATA2, SPATS2, SPCS3, SPECC1, SPIN1, SPIN4, SPNS1, SPRED3, SPRING1, SPRY1, SPRY2, SPRY4, SPTAN1, SPTBN1, SPTLC1, SPTSSA, SRCAP, SREBF1, SREBF2, SREK1IP1, SRF, SRI,
SRM, SRP72, SRPK1, SRPRB, SRRM2, SRSF1, SRSF11, SSH1, SSR3, SSRP1, SSU72, ST14, ST3GAL1, ST3GAL3, ST3GAL5, ST6GALNAC4, STAG1, STARD7, STAT1, STAT3, STAT6, STAU1, STC2, STIM1, STK33,
STK35, STK38, STK38L, STK40, STOML2, STRADA, STRBP, STT3A, STX11, STX16, STX1A, STX6, STXBP2, STXBP3, STYX, SUCLA2, SUCLG1, SULF2, SUMF2, SUN2, SUPT5H, SUPT6H, SUPV3L1, SURF4, SUSD6,
SUZ12, SWAP70, SWSAP1, SYDE1, SYDE2, SYN2, SYNE1, SYNE2, SYNGAP1, SYNGR2, SYNJ1, SYNPO, SYNRG, SYPL1, SYT4, SZT2, TACC1, TACC2, TAF15, TAGLN2, TANC1, TANC2, TANGO6, TAOK1, TAP2,
TARBP2, TARDBP, TARS2, TASOR2, TAX1BP1, TBC1D10B, TBC1D12, TBC1D13, TBC1D14, TBC1D16, TBC1D24, TBC1D9B, TBL1XR1, TBPL1, TCERG1, TCF3, TCIM, TCTN1, TCTN3, TEAD1, TEAD2, TECPR2, TEDC2, TENM2, TENT4B,
TEP1, TET3, TEX2, TEX264, TFAP2A, TFAP2C, TFAP4, TFCP2, TFPI, TFPI2, TFRC, TGFB2, TGFBI, TGFBR2, TGFBRAP1, TGIF2, TGOLN2, THAP12, THEM6, THEMIS2, THY1, TIAL1, TIAM1, TIGD6, TIMCC,
TIMELESS, TIMM22, TIMP1, TIMP2, TINAGL1, TIPARP, TKT, TLE4, TLK1, TLN1, TM4SF1, TM7SF3, TM9SF3, TM9SF4, TMBIM1, TMCC1, TMED10, TMED3, TMED5, TMED8, TMED9, TMEM100, TMEM101, TMEM109, TMEM126B,
TMEM127, TMEM134, TMEM135, TMEM138, TMEM161B, TMEM167B, TMEM170A, TMEM175, TMEM181, TMEM183A, TMEM184B, TMEM198, TMEM201, TMEM203, TMEM205, TMEM219, TMEM245, TMEM248, TMEM250, TMEM259, TMEM265, TMEM268, TMEM33, TMEM41B, TMEM43,
TMEM59, TMEM60, TMEM63A, TMEM63B, TMEM87A, TMEM8B, TMSB4X, TMUB1, TNC, TNFAIP1, TNFAIP2, TNFAIP3, TNFRSF10B, TNFRSF12A, TNFRSF1A, TNIK, TNIP1, TNPO2, TNRC18, TNRC6B, TNS2, TNS3, TOB1, TOB2, TOE1,
TOM1L2, TOMM6, TOMM70, TONSL, TOP2A, TOP2B, TOX4, TP53BP2, TP53INP1, TPCN1, TPK1, TPP1, TPRA1, TPT1, TRAF2, TRAF3, TRAF4, TRAF5, TRAF6, TRAF7, TRAFD1, TRAK1, TRAM2, TRAP1, TRAPPC10,
TRAPPC14, TRIM11, TRIM26, TRIM35, TRIM44, TRIM71, TRIO, TRIP11, TRIP12, TRIP6, TRIQK, TRMT10C, TRMT112, TRPC4AP, TRPM7, TRPM8, TRPS1, TRRAP, TSC22D1, TSKU, TSLIG3B, TSPAN1, TSPAN3, TSPAN4, TSPYL2,
TSR1, TSR2, TTBK2, TTC17, TTC33, TTF2, TTI1, TTK, TTLL12, TTPAL, TTYH3, TUBA1A, TUBB, TUFM, TUSC1, TUT1, TVP23B, TWSG1, TXN2, TXNDC5, TXNL1, TXNL4B, TXNRD1, TYSND1, TYW3,
U2SURP, UAP1L1, UBA1, UBA6, UBAC2, UBALD2, UBAP2L, UBE2A, UBE2C, UBE2D3, UBE2H, UBE2I, UBE2J1, UBE2O, UBE2Q1, UBE2R2, UBE2W, UBE2Z, UBE3B, UBE3C, UBE4A, UBE4B, UBFD1, UBL3, UBQLN1,
UBQLN4, UBR4, UBR7, UBTF, UBXN1, UBXN2B, UBXN7, UCHL1, UCK2, UFL1, UGGT1, UGT8, UHRF2, UMPS, UNC119B, UNC5B, UPF1, UPF2, UQCRB, UQCRC1, URB1, URB2, URGCP, USB1, USF1,
USF3, USP14, USP15, USP16, USP2, USP24, USP25, USP31, USP34, USP46, USP49, USP6NL, USP9X, USPL1, UTP15, UTP20, UXT, VAMP8, VAPA, VAT1, VCP, VCPIP1, VEGFB, VEZF1, VEZT,
VGLL4, VKORC1, VLDLR, VMP1, VPS11, VPS13C, VPS18, VPS28, VPS35, VPS72, VSIR, VTI1B, WAPL, WARS1, WASF2, WASHC4, WASHC5, WBP1, WBP1L, WDFY2, WDR13, WDR26, WDR3, WDR43, WDR5,
WDR53, WDR59, WDR6, WDR62, WDR7, WDR75, WDR83OS, WDSUB1, WDTC1, WFS1, WIPI2, WIZ, WLS, WNK1, WNT7B, WRNIP1, WSB1, WSB2, WTAP, WTIP, WWP1, XIRP2, XPNPEP3, XPO1, XPO4,
XPO6, XPO7, XPOT, XPR1, XRCC5, XRCC6, YAF2, YAP1, YIPF3, YIPF4, YIPF6, YKT6, YLPM1, YME1L1, YTHDC2, YTHDF1, YWHAE, YWHAG, YWHAQ, ZBED1, ZBED4, ZBED6, ZBTB10, ZBTB11, ZBTB14,
ZBTB20, ZBTB33, ZBTB34, ZBTB37, ZBTB39, ZBTB4, ZBTB43, ZBTB44, ZBTB47, ZBTB7A, ZC3H10, ZC3H6, ZC3H7B, ZC3H8, ZCCHC14, ZCCHC2, ZCCHC3, ZDHHC12, ZDHHC16, ZDHHC23, ZDHHC4, ZDHHC5, ZDHHC6, ZDHHC7, ZDHHC8,
ZDHHC9, ZFAND5, ZFAND6, ZFC3H1, ZFHX3, ZFHX4, ZFP36, ZFP36L1, ZFR, ZFTRAF1, ZFYVE21, ZFYVE26, ZFYVE28, ZHX1, ZKSCAN1, ZMIZ1, ZMYM1, ZMYM2, ZMYND11, ZMYND8, ZNF106, ZNF142, ZNF224, ZNF267, ZNF277,
ZNF281, ZNF282, ZNF317, ZNF318, ZNF326, ZNF408, ZNF431, ZNF507, ZNF512B, ZNF518B, ZNF574, ZNF585B, ZNF592, ZNF609, ZNF618, ZNF639, ZNF646, ZNF687, ZNF691, ZNF706, ZNF777, ZNF805, ZNF827, ZNFX1, ZNHIT6,
ZNRF2, ZNRF3, ZSCAN25, ZSCAN31, ZSWIM8, ZW10, ZXDA, ZYX

Targets supported by HITS-CLIP, PAR-CLIP, Western Blot, qCLASH (1):
VHL

Targets supported by HITS-CLIP, PAR-CLIP, qCLASH (283):
AASDHPPT ABCF2 ACP2 ACVR1B ADAM9 AFG3L2 AGFG1 AGO2 AGO3 AGTRAP AJUBA ALG3 ARHGAP32 ARHGDIA ARHGEF12 ARL2 ARL3 ARL8A ARL8B ASPM ATP2C1 ATP6V0E1 BAG6 BICC1 BLTP2
BRAF BSDC1 BTRC BZW1 C11orf68 CALR CAND1 CAPRIN1 CAPZA1 CCDC50 CCDC6 CCT3 CD320 CDC27 CDK12 CDS2 CDV3 CHD4 CHIC1 CHUK CIP2A CLTC CNOT11 COP1 COPB1
COX10 COX5A CRIM1 CSNK1D CYP26B1 DCAF10 DCBLD2 DCP2 DECR1 DNAJA1 DOCK10 DOCK5 DOT1L DR1 DSP DYNC1LI2 DYRK2 E2F3 E2F7 ECPAS EEF1G EIF1AX EIF4G1 EIF4G2 EIF6
ELL ELL2 EMC4 EMC7 EPG5 ERGIC3 EXOC8 EXOSC1 FAM120A FAM91A1 FBXO21 FBXO3 FOSL2 FOXK1 FZD6 GABARAPL1 GALNT7 GFPT1 GLO1 GMFB GMPS GNAI3 GNS GOLGA2 GOT2
GSK3B GSTP1 GTF2A1 GTF3C6 H1-2 H2AC8 HDAC1 HERPUD1 HIPK2 HMGA2 HMGB2 HNRNPA2B1 HNRNPDL HSP90AA1 HSPA8 HSPA9 HSPG2 IGSF8 IPO7 IPO8 IPO9 KIF5B KMT2A KPNA3 KPNB1
LAMP2 LOC112694756 LRP12 LRRC1 LSM11 MACF1 MAIP1 MAP1S MAPK1 MED1 MED13 MGAT4B MIGA1 MMD MOV10 MT-ND4 MT1E MT2A MTCH2 MTSS2 MYBL1 MYO5A MYOF NAA15 NCAPD2
NCS1 NF1 NFS1 NHLRC2 NOL4L NPEPPS NPLOC4 NUAK2 NUP205 NUP214 NUP50 OS9 OXA1L PABIR1 PABPC4 PAPPA PDGFA PFN1 PGAM5 PGD PGS1 PHC3 PLEC PLP2 PLRG1
PLXNC1 POLR1C POLR2L POU2F1 PPIF PPIL1 PPME1 PPP2R2D PPTC7 PRDM4 PRPS2 PSAT1 PTAR1 RAB1B RAB2A RAB3GAP2 RAB8A RAPGEF2 RARS1 RASA2 RBM33 RFK RIC1 RIC8A RNF138
RNPS1 RPA1 RPL8 RPLP0 RPLP1 RPS2 RPS3 RPS6 RRAGC RRM2B RTCB SAV1 SCAF4 SDC2 SEC24C SEPTIN9 SESN2 SFT2D2 SHCBP1 SIK1 SLC17A5 SLC19A2 SLC25A36 SLC2A6 SLC30A4
SLC35F5 SLC39A6 SLC7A5 SLIT2 SLMAP SMAD7 SMARCA1 SMARCA5 SMC3 SMURF1 SMURF2 SNRNP48 SON SP1 SP4 SPEN SPRYD3 SREK1 ST13 STT3B SUCO TAF4 TCP1 TES TGM2
THBS1 TICRR TMED2 TMED7 TMEM185B TNPO1 TNPO3 TPM3 TSLIG3A TUBA1B TUBB4B TXLNA UACA UBR3 UBR5 USO1 USP12 UTP25 VAPB VMA12 VMA21 VPS13D VPS4A WDR19 WDR36
WWC1 YOD1 YRDC YTHDC1 YTHDF2 YWHAH ZC3H15 ZNF275

Targets supported by HITS-CLIP, qCLASH (114):
KIFBP SLC25A46 ASB13 PTEN ZXDC RAD51C SRPRA TJP1 TMX3 RIOK3 ARID4B U2AF2 AIFM2 JUNB CDC23 NBEAL1 ENSG00000286239 LMO7 VIM IRAK2 AGTPBP1 HECTD4 ATP6V0D1 HIF1AN DNAJC10
CREB3L2 SMU1 ADAMTS3 ANP32E PYGB XKR7 DCTN4 TMEM178B THOC2 MAP3K6 SAMD4A AK4 CSTF3 PHLDA1 PPP1R13B HMGN2 TNKS ATRX RCOR3 ATP11C ATP1B1 GK5 SERBP1 ZNF181 PM20D2
GLRX3 NEURL4 ERH RCOR1 STK25 STIMATE SPIRE1 DUS4L-BCAP29 DYSF COL4A1 INTS4 TRIAP1 COA7 GPX1 KDSR UTRN NSUN2 FAAP100 TMF1 ARL2BP EPDR1 AGL TCF25 EPRS1 RPL5
SMAP1 RGPD6 SNX5 ACSS2 CDC16 EIF3A SPR RBMS3 PCYOX1 NUP155 RGPD5 BTF3 CDK9 ANKRD28 EIF2AK4 AKAP12 TUFT1 ZYG11B CKS1B ANO3 MCU ENTPD7 AP2S1 PEX1 NFE2L1
SENP3-EIF4A1 ZC3HAV1L SH3BGRL2 EFCAB14 ZNF70 ARFGAP2 ARHGEF7 ENSG00000285238 STX18 ERICH1 PDHA1 TMEM87B NLRX1 ABCB10

Targets supported by PAR-CLIP (727):
C6orf47, AL590132.1, ZNF432, SH3TC2, SF3A1, ACTN3, ESD, ZC3H12A, GCLC, CA4, PRG4, DNMT1, BET1, TPD52, HOXD13, RSPH9, CXCL1, NME1-NME2, C11orf58, RIPK4, CGGBP1, C8orf90, ARHGAP31, UTP4, SCARB1,
SERTAD2, GPC1, SNX18, PIGC, IPO4, TMEM258, HK2, MAPK4, USF2, ATF7, WDR82, MPP2, ADAMTS6, PRR14, SEMA4A, GBA2, CLDN4, PDCD2L, PABPC4L, CAPS, SLC25A29, ZNHIT3, ZNF619, OAS2, RASSF8,
BTLA, KLHL21, PPP1CA, AL035425.2, MFAP3, TYW2, ZNF346, CYB5R5, RUNX1, FITM2, COMMD1, SLCO4A1, TAS1R3, SPECC1L, ZNF717, PLK1, ZNF774, KCNV2, KCTD5, ABHD14B, ALDH3B1, CNGA2, METTL13, SPHK2, SLC39A7,
SAR1B, SNRPB2, JMJD1C, NEB, SYVN1, NOPCHAP1, TMEM165, GPR183, NHSL1, TMEM71, SNAP47, SELENOI, PIM2, NCOA1, DUOXA2, PRDX4, FPGS, KCTD7, MYOCD, FAAP20, HDGF, SMIM29, SLC39A4, AFM, RNF207,
HDDC2, OAS1, NUDCD1, ERLIN2, TMEM64, PIK3R5, RPL22, PHF13, MUC5B, JCAD, OTOP2, FBXL14, CALHM3, GTPBP2, ZNF391, HIST1H3C, TNRC6A, CD2BP2, ACP5, SLC37A4, MRPL51, ZNF365, AJAP1, ARSB, PDSS1,
NDUFS2, FAM120AOS, NAE1, MRPS34, B3GAT3, TMEM238, IL1RAPL1, PPP1R13L, ACBD4, CDC37, GPAM, AKT3, ZSCAN30, TRIOBP, ZKSCAN2, RAD51AP1, HSBP1, PCYT1A, CYSTM1, DSE, ARHGDIB, MCCC2, SPOCK1, GPR84, LMBR1,
MAPKAPK3, JAKMIP2, ARHGAP23, DNASE1, PGAM4, SLCO2B1, LINC02693, CCAR1, REST, IFI44L, CCDC198, CSK, CCDC63, SSPN, TIMM44, ZBTB40, FLVCR2, SARM1, SIGLEC5, SIGIRR, IL21R, CCNK, TENT5A, PLAAT3, RAC2,
CCNL1, MYLK3, MUC3A, HMGCL, NTAQ1, CRIP2, TUBGCP4, TPM2, INO80C, METTL21A, FBLIM1, NAPB, LIX1L, CLNS1A, PRSS56, CHEK2, DACT2, TBC1D20, ACAN, CREG1, C3orf62, PER1, ZNF212, EIF2AK2, UBXN6,
HINT1, RAB15, OGFR, TFEB, OXCT1, ZBED5, NAA20, HAS3, SARDH, MED21, LCORL, PFKFB3, ZSCAN2, PAPLN, CD180, SURF6, SQSTM1, NOP14, AAGAB, ZUP1, SSR1, PIK3C2A, SZRD1, ELF3, TOGARAM2,
AP3S2, SEMA4G, BCL2L11, TMEM129, C15orf40, MDH2, MYG1, CAV2, RPRD1B, B4GALT1, ZFP1, ZFPM1, TINCR, ZNF395, TAF7, MYL6, OTUD4, PDE4D, SCAND3, CPO, LIMD1, PID1, CMTM3, AP1S3, ANTXR1,
TCF20, ZNF880, HYCC1, CDKL5, IFI30, CEP104, WBP2, ORAI1, CDK4, EXOC7, FADS3, IMP3, CIROP, PROCR, CYREN, FSBP, UNC50, MTX3, RMND1, DNASE1L2, BTC, RTL8A, ZNF37A, RASGRP4, B4GALT2,
CPT2, CLCN7, SVIP, PARP1, LCE3A, NUP58, MVB12A, SMTN, RPP30, USP44, RUFY1, C19orf48P, SLC38A10, C12orf76, PHACTR2, RHBDD1, WDR12, CEBPZOS, VSIG10, KSR2, QRFPR, HOXA10, STAG2, FNDC10, FILIP1L,
AEBP2, GCC1, KCNN2, ZNF555, EXOC3, LGMN, FKBP1C, TOR1AIP2, LY9, GSK3A, ZNF136, ITGA3, CHRNA7, WDR20, MSN, GLIS3, FOXM1, MS4A1, RARS2, ANKRD13C, ADRA2B, VCL, STRADB, RAB5A, SYS1,
SEC14L5, FGFBP1, CADM1, KBTBD7, OOEP, L2HGDH, ZSCAN23, PCYOX1L, ARHGEF2, TMEM41A, PISD, DKC1, CNP, TSFM, DHRS12, RPL7A, TMEM70, PLCL2, ZNF513, SIRT4, MX1, TNFRSF18, KY, MTG2, P2RY1,
SMG9, HMGCR, COPZ1, GJC1, ZNF628, TNFRSF10A, ZHX2, CNIH4, SIGMAR1, SECTM1, BMAL1, FKBP11, NEURL1B, TRPC7, TALDO1, MVB12B, SGO1, TTC7A, RASSF3, METTL6, ATOX1, RNF38, SH2D3A, ZNF518A, MBD1,
PRLHR, NECTIN1, SLC35G1, ATG2A, ZNF254, IGFBPL1, ARMC6, ATP13A3, MCF2L, WDR81, MEGF6, ZNF605, RHOF, FHL3, IFI6, NDUFA11, DNAJB4, ENTPD1, ARHGAP45, VAV2, RPL13, CAMTA2, CHKB, IFNGR2, CAAP1,
NUF2, SPOCD1, C1QTNF6, ADGRG6, TRIM54, CHURC1, MKX, ADCY10, PIF1, CACNA1I, PGAP3, RPL15, GTPBP6, ZNF747, CRK, ZNF343, PPP3R1, RNASEK-C17orf49, RPP14, ZC3H4, ZNF217, KIAA0319L, ERGIC1, CHST7, HLA-G,
GM2A, LRWD1, CBL, RAB11FIP5, ZC3H12C, TUSC3, MPHOSPH6, ADAMTS20, ARMC10, IRF1, CD86, NDE1, SPHKAP, GPATCH2, STMN1, GADD45B, RHBDD2, PXK, ADAM11, NR1I2, MCAM, CYC1, TUBA1C, PTGES2, LOC128125816,
AZIN1, ENSG00000204422, WDR91, ANO1, NKX1-2, ATG5, ANKEF1, PSMG2, VPS25, TSNARE1, NOX5, FBXO45, BBS7, SEMA3A, ZNF701, KDELR2, C2orf42, SIM2, N4BP1, ATAD3B, CCDC85B, TRAPPC6B, TBC1D8, ACAD9, ZNF814,
CPNE8, MGST1, MOSPD3, MEX3C, PLCXD2, ALAS2, PYGL, CISD3, ZNF429, MYO1G, RUVBL2, RAB3D, BRAT1, PPP2R5B, RPS27, DCAF7, CIDEB, TMEM185A, CLSPN, OPA3, PRCP, PPIL2, UBE2D1, CFL1, SF3B4,
GNAT1, BCCIP, BCAR3, CCN1, GNAI2, CCNO, RPS6KA1, NKX2-1, ZNF124, PRCC, CDC42EP4, SLC41A1, ERI2, CD3E, UNC119, FSCN1, CCDC9B, NLRP1, NUCLEOLIN, TMEM184A, MYH14, TAPBP, TTC7B, USP38, USP53,
S1PR1, CSNK2A2, PYM1, ALG11, GALE, AHR, PLEKHA2, CKAP4, MOB1B, MTFR2, FAM81A, UBAP2, MIB1, SPART, HSPA5, PARN, POLR1G, SGO2, GRK6, MOB3B, RBM4, DIPK1A, TFPT, MAGEA11, TMEM260,
RIMKLB, EIF4H, EFCAB13, RPL3, GCNT2, ATG4A, TRIM14, PEX10, MAD2L1BP, GFI1, UFC1, MCTP2, ANO8, UBE2E3, FGD3, RPLP2, TEX261, ACIN1, CCDC102B, GOSR2, MOXD1, LAMP3, HNRNPH3, ALDH1A3, GRPEL2,
TMEM53, CTDSP1, FBXW8, NFKBIA, DAZL, CGAS, C2orf69, RCAN3, MRPL49, DIMT1, VPS51, KIF3C, MAP3K14, CYP1A1, APOO, HLA-DQA1, CDK18, LGI4, EHD1, STING1, VPS26C, PLPP3, ADCY7, SNAPC2, MALSU1,
PNKD, KMT2E, ATP8B2, TAP1, CDH24, MMP10, UNG, TMPRSS3, MTMR2, ANO10, AMDHD2, FMNL1, TLR10, MAP3K13, AREL1, ADGRG5, PPIL4, NPY1R, DDX39A, CDPF1, DIRC1, POGLUT1, H3C15, RMI2, TMEM123,
PPP1R14C, ANAPC13, QTRT2, RPL27A, HAUS5, ZNF121, FXR2, THAP6, NUDCD2, TECR, CD48, SEPTIN11, CLN6, SEM1, ZBTB38, LITAF, STS, HNRNPU, CALML4, FBF1, EXD3, TBC1D31, SUMO3, DCLRE1B, ZNF514,
XRCC3, OLR1, TDRD9, GMIP, TRIM39-RPP21, TOP6BL, TMEM86B, SHC4, RAB24, LYPLAL1, CAPN7, CD80, OSMR, CSNK2A3, CPM, LUC7L2, KCNC4, SPRTN, RPS12, ACTR1A, PDK1, RNF8, KLB, ESRP1, SHPK,
FJX1, PARP16, DIPK2A, KLC1, DCXR, TRIM58, TFB2M, MAN1B1, STMP1, ZNF264, MXD1, PARD6B, SLC52A2, CCDC88B, CAPN1, IL27RA, LGR6, ENTPD5, ITGB1BP1, TOR1AIP1, MED9, SRGAP2C, CXCL10, ZMAT3, CLDN12,
CCNQ, MBP, CREBZF, CCL22, TDRP, RTL10, LMAN2, FICD, PARP10, IRX2, KLHL28, POLDIP3, RECQL4, ANAPC2, TMEM242, MAGEB1, GSE1, TMEM94, KRTCAP2, PHF10, SEC22A, GALNT13, CD200R1, TAB2, CYB5R4,
HDHD5, FAM117A

Targets supported by PAR-CLIP, qCLASH (6):
- ATAD5 (ATPase family AAA domain containing 5)
- MLLT1 (MLLT1 super elongation complex subunit)
- NARS1 (asparaginyl-tRNA synthetase 1)
- PCBD1 (pterin-4 alpha-carbinolamine dehydratase 1)
- RAB13 (RAB13, member RAS oncogene family)
- RRAS2 (RAS related 2)

Targets supported by qCLASH (25):
- GBP3 (guanylate binding protein 3)
- IGFBP3 (insulin like growth factor binding protein 3)
- SMPD4 (sphingomyelin phosphodiesterase 4)
- MORC4 (MORC family CW-type zinc finger 4)
- C20orf96 (chromosome 20 open reading frame 96)
- ZBED2 (zinc finger BED-type containing 2)
- ABHD3 (abhydrolase domain containing 3, phospholipase)
- STX12 (syntaxin 12)
- PPP1R14B (protein phosphatase 1 regulatory inhibitor subunit 14B)
- PITPNM1 (phosphatidylinositol transfer protein membrane associated 1)
- MOSPD2 (motile sperm domain containing 2)
- EXOSC8 (exosome component 8)
- EHHADH (enoyl-CoA hydratase and 3-hydroxyacyl CoA dehydrogenase)
- ZFAND3 (zinc finger AN1-type containing 3)
- ATP5MG (ATP synthase membrane subunit g)
- FOSL1 (FOS like 1, AP-1 transcription factor subunit)
- CPSF4 (cleavage and polyadenylation specific factor 4)
- ENSG00000257921
- TTC38 (tetratricopeptide repeat domain 38)
- FPGT-TNNI3K (FPGT-TNNI3K readthrough)
- STK32B (serine/threonine kinase 32B)
- SMS (spermine synthase)
- RSPO3 (R-spondin 3)
- RPS28 (ribosomal protein S28)
- FTL (ferritin light chain)
